Gene set: nuclear body organization
Species: Homo sapiens
Database: Harmonizome dataset GO Biological Process Annotations 2023
Description: A process that is carried out at the cellular level which results in the assembly, arrangement of constituent parts, or disassembly of any of the extra-nucleolar nuclear domains usually visualized by confocal microscopy and fluorescent antibodies to specific proteins. (Gene Ontology, GO_0030575)
Link: http://amigo.geneontology.org/amigo/term/GO_0030575
Set type: biological process
Association: gene-biological process associations from curated gene annotations
Measurement: association by literature curation

Genes (13):
- SERBP1 (SERPINE1 mRNA binding protein 1)
- DYRK3 (dual specificity tyrosine phosphorylation regulated kinase 3)
- SUMO1P1 (SUMO1 pseudogene 1)
- AFF2 (ALF transcription elongation factor 2)
- SRPK2 (SRSF protein kinase 2)
- WRAP53 (WD repeat containing antisense to TP53)
- ETS1 (ETS proto-oncogene 1, transcription factor)
- USPL1 (ubiquitin specific peptidase like 1)
- HABP4 (hyaluronan binding protein 4)
- USP50 (ubiquitin specific peptidase 50)
- HIPK2 (homeodomain interacting protein kinase 2)
- PML (PML nuclear body scaffold)
- ZPR1 (ZPR1 zinc finger)
